Pathway: Beta oxidation of unsaturated fatty acids
Species: Rattus norvegicus
Database: Wikipathways, Enrichment Map gene sets
Identifier: WP418

Genes (5):
- Decr1 (2,4-dienoyl-CoA reductase 1)
- Eci1 (enoyl-CoA delta isomerase 1)
- Hadhb (hydroxyacyl-CoA dehydrogenase trifunctional multienzyme complex subunit beta)
- Acadm (acyl-CoA dehydrogenase medium chain)
- Hadha (hydroxyacyl-CoA dehydrogenase trifunctional multienzyme complex subunit alpha)
